Organism: Mus musculus
Source: TFLink, small- and large-scale evidence

Targets (28):
Amdhd2, Dcph1, Dyrk1b, Gm10715, Gm10717, Gm10719, Gm10720, Gm10722, Gm11168, Gm21738, Hexa, Hoxa7, Igf2, Lamp1, Lamtor1, Mfsd1, Mt-Cyb, Mtnd2, Mtnd6, Ndel1, Pip4p1, Rmnd1, Rpusd4, Sir2l1, Ube2q1,
Ubxn1, Washc2, Zmym6

Transcription factor: Ddx5 (DEAD box helicase 5)
